Organism: Gallus gallus
Source: Gene Ontology annotations
Aspect: biological process
Evidence codes: IEA electronic annotation

Genes annotated directly (1):
- WHRN (whirlin): involved in, IEA

Further genes annotated to more specific terms (5):
AGTPBP1 CEND1 FAIM2 FOXP2 LHX1

GO term: cerebellar Purkinje cell layer formation
The process that gives rise to the cerebellar Purkinje cell layer. This process pertains to the initial formation of a structure from unspecified parts. The Purkinje cell layer lies just underneath the molecular layer of the cerebellar cortex. It contains the neuronal cell bodies of the Purkinje cells that are arranged side by side in a single layer. Candelabrum interneurons are vertically oriented between the Purkinje cells. Purkinje neurons are inhibitory and provide the output of the cerebellar cortex through axons that project into the white matter. Extensive dendritic trees from the Purkinje cells extend upward in a single plane into the molecular layer where they synapse with parallel fibers of granule cells.
Identifier: GO:0021694
Parent terms: is a anatomical structure formation involved in morphogenesis; part of cerebellar Purkinje cell layer morphogenesis; part of cerebellar cortex formation
Child terms with annotated genes: cerebellar Purkinje cell differentiation (5)
